Organism: Caenorhabditis elegans
Source: Alliance of Genome Resources disease annotations
Evidence codes: IEA electronic annotation

Associated genes (2):
- nte-1 (Patatin-like phospholipase domain-containing protein ZK370.4): implicated via orthology, IEA based on PNPLA6 (Hsa), sws (Dme)
- nte-2 (Putative patatin-like phospholipase domain-containing protein M110.7): implicated via orthology, IEA based on PNPLA6 (Hsa), sws (Dme)

Disease: Oliver-McFarlane syndrome
A syndrome characterized by trichomegaly, severe chorioretinal atrophy and multiple pituitary hormone deficiencies that has material basis in homozygous or compound heterozygous mutation in PNPLA6 on 19p13.2.
Identifier: DOID:0111271
Synonyms: congenital trichomegaly, pigmentary retinal degeneration, and short stature; long eyelashes-intellectual disability syndrome; long eyelashes, mental retardation; long eyelashes with mental retardation; OMCS; trichomegaly, pigmentary retina degeneration, dwarfism
Parent terms: is a autosomal recessive disease; is a ptosis; is a retinitis pigmentosa; is a intellectual disability; is a syndrome; is a hypertrichosis; is a Dwarfism; is a Developmental Disabilities
